# neuropeptide binding

Organism: Homo sapiens
Source: Harmonizome dataset GO Molecular Function Annotations 2015
Set type: molecular function

Interacting selectively and non-covalently and stoichiometrically with neuropeptides, peptides with direct synaptic effects (peptide neurotransmitters) or indirect modulatory effects on the nervous system (peptide neuromodulators). (Gene Ontology, GO_0042923)

Genes (21):
- ADCYAP1R1 (ADCYAP receptor type I)
- CMKLR2 (chemerin chemokine-like receptor 2)
- GALR1 (galanin receptor 1)
- GPR149 (G protein-coupled receptor 149)
- KISS1R (KISS1 receptor)
- MC3R (melanocortin 3 receptor)
- MC4R (melanocortin 4 receptor)
- MRGPRX2 (MAS related GPR family member X2)
- NMUR2 (neuromedin U receptor 2)
- NPBWR1 (neuropeptides B and W receptor 1)
- NPBWR2 (neuropeptides B and W receptor 2)
- OPRD1 (opioid receptor delta 1)
- OPRK1 (opioid receptor kappa 1)
- OPRL1 (opioid related nociceptin receptor 1)
- OPRM1 (opioid receptor mu 1)
- PTGDR2 (prostaglandin D2 receptor 2)
- SSTR1 (somatostatin receptor 1)
- SSTR2 (somatostatin receptor 2)
- SSTR3 (somatostatin receptor 3)
- SSTR4 (somatostatin receptor 4)
- SSTR5 (somatostatin receptor 5)

Link: http://amigo.geneontology.org/amigo/term/GO:0042923
